Cited1 (Cbp/p300-interacting transactivator with Glu/Asp-rich carboxy-terminal domain 1)
Mus musculus, RegNetwork

Targets (3):
Cers2, Pth, Smad4
